GO term: embryonic ectodermal digestive tract development
Species: Rattus norvegicus
Database: Gene Ontology annotations
Description: The process, occurring during the embryonic phase, whose specific outcome is the progression of the ectodermal gut over time, from its formation to the mature structure.
Identifier: GO:0048611
Parent terms: is a embryonic digestive tract development; part of ectodermal digestive tract development
Child terms with annotated genes: embryonic ectodermal digestive tract morphogenesis (1)
Aspect: biological process
Evidence codes: ISO sequence orthology

Genes annotated directly (1):
- Vps52 (VPS52 subunit of GARP complex): acts upstream of or within, ISO

Further genes annotated to more specific terms (1):
- Foxf1 (forkhead box F1)
